Disease: atopic dermatitis
Species: Mus musculus
Database: Rat Genome Database disease ontology annotations
Description: An allergic contact dermatitis that is a chronically relapsing inflammatory allergic response located in the skin that causes itching and flaking.
Identifier: DOID:3310
Synonyms: allergic dermatitis; ATOD; atopic dermatitides; atopic eczema; atopic neurodermatitides; atopic neurodermatitis
Parent terms: is a allergic contact dermatitis; is a Immediate Hypersensitivity; is a Genetic Skin Diseases
Child terms with annotated genes: atopic dermatitis 2 (1)
Evidence codes: IAGP association of genotype and phenotype; IDA direct assay; IEP expression pattern; IMP mutant phenotype; ISO sequence orthology

Genes annotated directly (118):
- Cdsn (corneodesmosin): ISO PMID:21211653
- Tlr2 (toll-like receptor 2): ISO PMID:17531301 | severity, ISO PMID:19627277; ISO PMID:22032785
- Flg (filaggrin): ISO from CTD PMID:19349982 | onset, ISO PMID:21219289 | severity, ISO PMID:38564302 | susceptibility, ISO PMID:18073125; ISO PMID:19538357; ISO PMID:24521637
- Vdr (vitamin D (1,25-dihydroxyvitamin D3) receptor): severity, ISO PMID:23034014
- Tnfrsf13b (tumor necrosis factor receptor superfamily, member 13b): ISO from ClinVar PMID:16007086
- Ccl24 (C-C motif chemokine ligand 24): ISO from CTD PMID:18249437
- Cx3cr1 (C-X3-C motif chemokine receptor 1): IMP PMID:24821910; ISO PMID:15131578
- Il1b (interleukin 1 beta): ISO from CTD PMID:18249437
- Il13 (interleukin 13): IAGP from MouseDO; ISO PMID:10887320; ISO PMID:16672002; 2 more | severity, IEP PMID:17313488; ISO PMID:23317483 | treatment, IMP PMID:19006098
- Il10 (interleukin 10): ISO from CTD PMID:18249437 | treatment, IDA PMID:23843958
- Slc6a1 (solute carrier family 6 (neurotransmitter transporter, GABA), member 1): ISO from ClinVar PMID:25363768
- Il6 (interleukin 6): ISO from CTD PMID:18249437
- Il4ra (interleukin 4 receptor, alpha): susceptibility, ISO PMID:9392697
- Il13ra1 (interleukin 13 receptor, alpha 1): ISO PMID:14527737
- Slc11a1 (solute carrier family 11 (proton-coupled divalent metal ion transporters), member 1): ISO from CTD PMID:16597321
- Glb1 (galactosidase, beta 1): ISO from CTD PMID:23042114
- Fcgr3 (Fc receptor, IgG, low affinity III): IMP PMID:19414806
- Mc1r (melanocortin 1 receptor): IEP PMID:19889022
- Ccr2 (C-C motif chemokine receptor 2): ISO PMID:15370700
- Ear1 (eosinophil-associated, ribonuclease A family, member 1): severity, ISO PMID:8448682
- Aicda (activation-induced cytidine deaminase): ISO from ClinVar PMID:28492532
- Emsy (EMSY, BRCA2-interacting transcriptional repressor): ISO from CTD PMID:23042114
- Dnah11 (dynein, axonemal, heavy chain 11): ISO from ClinVar PMID:28492532
- Gstt1 (glutathione S-transferase, theta 1): ISO PMID:19842992
- Il17a (interleukin 17A): IEP PMID:22848348 | severity, ISO PMID:18432274 | treatment, IDA PMID:24337738
- Il18 (interleukin 18): IAGP from MouseDO; IEP PMID:11490156 | severity, ISO PMID:15317323; ISO PMID:17517100; ISO PMID:22840759
- C3 (complement component 3): ISO PMID:3923750
- Cx3cl1 (C-X3-C motif chemokine ligand 1): ISO PMID:15131578
- Pstpip1 (proline-serine-threonine phosphatase-interacting protein 1): ISO from ClinVar PMID:25741868
- Cdk13 (cyclin dependent kinase 13): ISO from ClinVar PMID:25741868
- Tnfaip6 (tumor necrosis factor alpha induced protein 6): ISO PMID:16650051
- Tlr4 (toll-like receptor 4): ISO PMID:19764566; ISO PMID:23821954
- Atp1a2 (ATPase, Na+/K+ transporting, alpha 2 polypeptide): ISO from ClinVar PMID:25741868
- Gstm1 (glutathione S-transferase, mu 1): ISO PMID:20674822 | susceptibility, ISO PMID:21176116
- Relb (Relb proto-oncogene, NFKB subunit): IAGP from MouseDO; IMP PMID:10940923
- Il17f (interleukin 17F): severity, ISO PMID:26155368
- Ovol1 (ovo like zinc finger 1): ISO from CTD PMID:23042114
- Ms4a2 (membrane-spanning 4-domains, subfamily A, member 2): ISO PMID:8817330 | susceptibility, ISO PMID:8817330
- Naa15 (N(alpha)-acetyltransferase 15, NatA auxiliary subunit): ISO from ClinVar PMID:25741868
- Nod1 (nucleotide-binding oligomerization domain containing 1): susceptibility, ISO PMID:15990792
- Plcb1 (phospholipase C, beta 1): ISO from ClinVar PMID:25741868
- Il2 (interleukin 2): IMP PMID:21982597; ISO PMID:16672002; ISO PMID:1673687; 1 more | susceptibility, ISO PMID:16333313
- Ctla4 (cytotoxic T-lymphocyte-associated protein 4): ISO PMID:22357516 | susceptibility, ISO PMID:16445777
- Ccl26 (C-C motif chemokine ligand 26): ISO PMID:14616792
- Nat2 (N-acetyltransferase 2 (arylamine N-acetyltransferase)): susceptibility, ISO PMID:16224574
- Ccl5 (C-C motif chemokine ligand 5): ISO from CTD PMID:18249437
- Cma1 (chymase 1, mast cell): ISO PMID:16134991
- Il25 (interleukin 25): ISO PMID:23657503
- Ccr3 (C-C motif chemokine receptor 3): ISO PMID:16449815; ISO from CTD PMID:18249437
- Ccl27a (C-C motif chemokine ligand 27A): ISO PMID:12642842
- Mmp9 (matrix metallopeptidase 9): treatment, IEP PMID:27776525
- Nlrc4 (NLR family, CARD domain containing 4): ISO from ClinVar PMID:28492532
- Havcr1 (hepatitis A virus cellular receptor 1): ISO PMID:16159638 | susceptibility, ISO PMID:16940744
- Ngf (nerve growth factor): ISO PMID:17073871
- F2 (coagulation factor II): ISO PMID:21488867
- Cyp4f39 (cytochrome P450, family 4, subfamily f, polypeptide 39): ISO from ClinVar PMID:25741868
- Pole (polymerase (DNA directed), epsilon): ISO from ClinVar PMID:25741868
- Timd4 (T cell immunoglobulin and mucin domain containing 4): susceptibility, ISO PMID:16940744
- Vnn1 (vanin 1): ISO from CTD PMID:19322213
- Hnmt (histamine N-methyltransferase): ISO PMID:19025430
- Mbl2 (mannose-binding lectin (protein C) 2): susceptibility, ISO PMID:20642202
- Il31 (interleukin 31): ISO from CTD PMID:18249437
- Pmm2 (phosphomannomutase 2): ISO from ClinVar PMID:25741868
- Cldn1 (claudin 1): ISO PMID:21163515
- S100a8 (S100 calcium binding protein A8 (calgranulin A)): ISO from CTD PMID:18336422
- Dock8 (dedicator of cytokinesis 8): ISO PMID:22476911; ISO from ClinVar PMID:25741868
- Cyp1a1 (cytochrome P450, family 1, subfamily a, polypeptide 1): ISO from CTD PMID:27869817
- Stat6 (signal transducer and activator of transcription 6): ISO from CTD PMID:15306842
- Tslp (thymic stromal lymphopoietin): IAGP from MouseDO; ISO from CTD PMID:16880407; ISO PMID:20624642; 1 more | treatment, IEP PMID:29310423
- Rnase2a (ribonuclease, RNase A family, 2A (liver, eosinophil-derived neurotoxin)): severity, ISO PMID:8448682
- Gabbr1 (gamma-aminobutyric acid type B receptor subunit 1): ISO from ClinVar PMID:25741868
- Cldn23 (claudin 23): ISO PMID:21163515
- Actl9 (actin-like 9): ISO from CTD PMID:23042114
- Ccdc39 (coiled-coil domain containing 39): ISO from ClinVar PMID:21131972
- Ccl11 (C-C motif chemokine ligand 11): ISO from CTD PMID:18249437
- Osmr (oncostatin M receptor): ISO from ClinVar PMID:25741868
- Ifng (interferon gamma): ISO from CTD PMID:18249437; ISO PMID:22101570
- Ncf4 (neutrophil cytosolic factor 4): ISO from ClinVar PMID:28492532
- Card11 (caspase recruitment domain family, member 11): ISO from CTD PMID:23042114; ISO from ClinVar PMID:28492532
- Fas (Fas cell surface death receptor): ISO from ClinVar PMID:25741868
- Pcdh1 (protocadherin 1): ISO PMID:23988763
- Ccl20 (C-C motif chemokine ligand 20): severity, ISO PMID:11133838 | treatment, IEP PMID:19162238
- Tlr8 (toll-like receptor 8): sexual dimorphism, ISO PMID:18682521
- Ccl22 (C-C motif chemokine ligand 22): ISO from CTD PMID:18249437
- Phf11d (PHD finger protein 11D): ISO PMID:15674390
- Col6a5 (collagen, type VI, alpha 5): ISO PMID:17850181
- Ntrk1 (neurotrophic tyrosine kinase, receptor, type 1): IMP PMID:17223862; ISO PMID:18647313
- Selp (selectin, platelet): ISO PMID:12929084
- Ngfr (nerve growth factor receptor (TNFR superfamily, member 16)): ISO PMID:16586073
- Il13ra2 (interleukin 13 receptor, alpha 2): IMP PMID:20971924; ISO PMID:21462799
- Ppia (peptidylprolyl isomerase A): ISO PMID:32496587
- Shoc2 (Shoc2, leucine rich repeat scaffold protein): ISO PMID:20882035
- Tlr7 (toll-like receptor 7): sexual dimorphism, ISO PMID:18682521
- Spink5 (serine peptidase inhibitor, Kazal type 5): ISO from ClinVar PMID:11511292; ISO PMID:11544479; ISO PMID:12752122; 2 more
- Mapk8 (mitogen-activated protein kinase 8): ISO from CTD PMID:24046278
- Cxcl10 (C-X-C motif chemokine ligand 10): ISO from CTD PMID:18249437
- Pdcd10 (programmed cell death 10): ISO from ClinVar PMID:15543491
- Il33 (interleukin 33): ISO from CTD PMID:18249437
- Ppara (peroxisome proliferator activated receptor alpha): IDA PMID:21633371; ISO from CTD PMID:18249437
- Il4 (interleukin 4): IAGP from MouseDO; ISO from CTD PMID:11886533; ISO PMID:8363440; 1 more
- Artn (artemin): ISO from CTD PMID:27869817
- Ahr (aryl-hydrocarbon receptor): ISO from CTD PMID:27869817
- Cxcr3 (C-X-C motif chemokine receptor 3): ISO from CTD PMID:18249437
- Il23a (interleukin 23, alpha subunit p19): ISO from CTD PMID:33274957
- Cd40 (CD40 antigen): ISO PMID:18693155
- Ccr5 (C-C motif chemokine receptor 5): ISO PMID:16449815; ISO from CTD PMID:18249437
- Ccl17 (C-C motif chemokine ligand 17): ISO from CTD PMID:18249437
- Il21r (interleukin 21 receptor): IMP PMID:19075398; ISO PMID:19075398
- Bdnf (brain derived neurotrophic factor): ISO PMID:17073871; ISO PMID:17845420 | susceptibility, ISO PMID:19522715
- Apoe (apolipoprotein E): ISO PMID:19116453; ISO from ClinVar PMID:25741868
- Tnf (tumor necrosis factor): susceptibility, ISO PMID:22533231
- Sele (selectin, endothelial cell): ISO from CTD PMID:12410700
- Armc9 (armadillo repeat containing 9): ISO from ClinVar PMID:25741868
- Gstp1 (glutathione S-transferase, pi 1): ISO PMID:20674822 | susceptibility, ISO PMID:19842992
- Il5 (interleukin 5): ISO from CTD PMID:11886533; ISO PMID:22299064
- Tgfb1 (transforming growth factor, beta 1): ISO PMID:11496247; ISO from GAD PMID:15118671
- Ccdc80 (coiled-coil domain containing 80): ISO from CTD PMID:23042114
- Ifnl3 (interferon lambda 3): ISO from CTD PMID:22295096

Genes annotated directly: IAGP from MouseDO (10):
- Trpv3 (transient receptor potential cation channel, subfamily V, member 3)
- Ctse (cathepsin E)
- Wasl (WASP like actin nucleation promoting factor)
- Adam17 (a disintegrin and metallopeptidase domain 17)
- Traf3ip2 (TRAF3 interacting protein 2)
- Tmem79 (transmembrane protein 79)
- Sharpin (SHANK-associated RH domain interacting protein)
- Nfkbiz (nuclear factor of kappa light polypeptide gene enhancer in B cells inhibitor, zeta)
- Casp8 (caspase 8)
- Nfkbia (nuclear factor of kappa light polypeptide gene enhancer in B cells inhibitor, alpha)

Genes annotated directly: ISO from ClinVar (9):
Cacna1d, Cic, Cul4b, Ep300, Hydin, Kcnj11, Lrba, Setx, Trio

Shown not to apply (7):
- Bdnf : no association, ISO PMID:19038326
- Flg : no association, ISO PMID:34407261
- Il18 : no association, ISO PMID:22840759
- Nat2 : no association, ISO PMID:14528063
- Npsr1 (neuropeptide S receptor 1): no association, ISO PMID:15990798
- Spink5 : no association, ISO PMID:14551605; ISO PMID:21585560
- Vdr : no association, ISO PMID:23034014
